Set: amphisome
Species: Homo sapiens
Database: Harmonizome dataset GO Cellular Component Annotations 2023
Description: An autophagic vacuole formed upon fusion between autophagosomes and endosomes. (Gene Ontology, GO_0044753)
Link: http://amigo.geneontology.org/amigo/term/GO:0044753
Set type: cellular component
Association: gene-cellular component associations from curated gene annotations
Measurement: association by literature curation

Genes (12):
- SQSTM1 (sequestosome 1)
- CHMP7 (charged multivesicular body protein 7)
- CHMP6 (charged multivesicular body protein 6)
- CHMP5 (charged multivesicular body protein 5)
- CHMP2A (charged multivesicular body protein 2A)
- CHMP3 (charged multivesicular body protein 3)
- CHMP1A (charged multivesicular body protein 1A)
- CHMP4C (charged multivesicular body protein 4C)
- CHMP1B (charged multivesicular body protein 1B)
- CHMP2B (charged multivesicular body protein 2B)
- CHMP4A (charged multivesicular body protein 4A)
- LRRK2 (leucine rich repeat kinase 2)
